AFAP1L1
Homo sapiens, miEAA, miRTarBase mature

microRNAs (2):
hsa-miR-124-3p hsa-miR-192-5p
